Structure: atrioventricular valve
Species: Mus musculus
Database: Alliance of Genome Resources curated wild-type expression
Identifier: EMAPA:35154
Parent terms: is a heart valve
Child terms with annotated genes: mitral valve (81); tricuspid valve (42)
Aspect: anatomical structure

Genes expressed here (138):
- Ace (angiotensin I converting enzyme): (TS22, RNA in situ) PMID:35364055
- Ackr3 (atypical chemokine receptor 3): (TS22, RNA in situ) PMID:35364055
- Adam15 (ADAM metallopeptidase domain 15): (TS22, RNA in situ) PMID:35364055
- Afap1l1 (actin filament associated protein 1-like 1): (TS22, RNA in situ) PMID:35364055
- Aldh1a1 (aldehyde dehydrogenase family 1, subfamily A1): (TS24, RNA in situ) PMID:11744377
- Angptl4 (angiopoietin-like 4): (TS22, RNA in situ) PMID:35364055
- Aqp1 (aquaporin 1): (TS22, RNA in situ) PMID:35364055
- Art4 (ADP-ribosyltransferase 4): (TS22, RNA in situ) PMID:35364055
- Bambi (BMP and activin membrane-bound inhibitor): (TS22, RNA in situ) PMID:35364055
- Bfar (bifunctional apoptosis regulator): (TS22, RNA in situ) PMID:35364055
- Bmp2 (bone morphogenetic protein 2): (TS21, RNA in situ) PMID:11512673
- Bmp4 (bone morphogenetic protein 4): (TS22, RNA in situ) PMID:35364055
- Ca3 (carbonic anhydrase 3): (TS22, RNA in situ) PMID:35364055
- Calm2 (calmodulin 2): (TS22, RNA in situ) PMID:35364055
- Cavin3 (caveolae associated 3): (TS22, RNA in situ) PMID:35364055
- Ccn1 (cellular communication network factor 1): (TS22, RNA in situ) PMID:35364055
- Cd9 (CD9 antigen): (TS22, RNA in situ) PMID:35364055
- Cdc42ep4 (CDC42 effector protein 4): (TS22, RNA in situ) PMID:35364055
- Cldn5 (claudin 5): (TS22, immunohistochemistry) PMID:21181942
- Clic1 (chloride intracellular channel 1): (TS22, RNA in situ) PMID:35364055
- Clu (clusterin): (TS22, RNA in situ) PMID:35364055
- Col1a1 (collagen, type I, alpha 1): (TS24, immunohistochemistry) PMID:37702066; (TS23, immunohistochemistry) PMID:37702066; 3 more
- Col1a2 (collagen, type I, alpha 2): (TS21, immunohistochemistry) PMID:37702066; (TS22, RNA in situ) PMID:35364055; 3 more
- Col2a1 (collagen, type II, alpha 1): (TS25, RT-PCR) PMID:22242143
- Col5a1 (collagen, type V, alpha 1): (TS25, RT-PCR) PMID:22242143
- Col5a2 (collagen, type V, alpha 2): (TS24, RNA in situ) PMID:1297453
- Col6a1 (collagen, type VI, alpha 1): (TS27, RNA in situ) PMID:9520112; (TS24, RNA in situ) PMID:9520112; 4 more
- Col6a2 (collagen, type VI, alpha 2): (TS22, immunohistochemistry) PMID:9520112; (TS24, RNA in situ) PMID:9520112; 4 more
- Col6a3 (collagen, type VI, alpha 3): (TS21, RNA in situ) PMID:9520112; (TS22, immunohistochemistry) PMID:9520112; 5 more
- Copg1 (coatomer protein complex, subunit gamma 1): (TS22, RNA in situ) PMID:35364055
- Crabp1 (cellular retinoic acid binding protein I): (TS25, immunohistochemistry) PMID:21409183; (TS23, immunohistochemistry) PMID:21409183
- Crabp2 (cellular retinoic acid binding protein II): (TS25, immunohistochemistry) PMID:21409183; (TS23, immunohistochemistry) PMID:21409183
- Crebbp (CREB binding protein): (TS22, immunohistochemistry) PMID:19272189
- Csrp2 (cysteine and glycine-rich protein 2): (TS21, RNA in situ) PMID:11748300
- Cthrc1 (collagen triple helix repeat containing 1): (TS22, RNA in situ) PMID:35364055
- Cxcl12 (C-X-C motif chemokine ligand 12): (TS22, RNA in situ) PMID:35364055
- Cyp26a1 (cytochrome P450, family 26, subfamily a, polypeptide 1): (TS22, RNA in situ) PMID:11744378
- Cyp26b1 (cytochrome P450, family 26, subfamily b, polypeptide 1): (TS22, RNA in situ) PMID:35364055
- Dchs1 (dachsous cadherin related 1): (TS23, immunohistochemistry) PMID:26258302; (TS21, immunohistochemistry) PMID:26258302; 3 more
- Dkk3 (dickkopf WNT signaling pathway inhibitor 3): (TS28, RNA in situ) PMID:10570958
- Dusp1 (dual specificity phosphatase 1): (TS22, RNA in situ) PMID:35364055
- Ecscr (endothelial cell surface expressed chemotaxis and apoptosis regulator): (TS22, RNA in situ) PMID:35364055
- Edil3 (EGF-like repeats and discoidin I-like domains 3): (TS22, RNA in situ) PMID:35364055
- Eln (elastin): (TS22, RNA in situ) PMID:35364055; (TS23, immunohistochemistry) PMID:37702066; 3 more
- Emp1 (epithelial membrane protein 1): (TS22, RNA in situ) PMID:35364055
- Enc1 (ectodermal-neural cortex 1): (TS22, RNA in situ) PMID:35364055
- Epha7 (Eph receptor A7): (TS22, RNA in situ) PMID:35364055
- Fbln2 (fibulin 2): (TS22, RNA in situ) PMID:35364055
- Fbln5 (fibulin 5): (TS22, RNA in situ) PMID:35364055
- Fcgrt (Fc fragment of IgG receptor and transporter): (TS22, RNA in situ) PMID:35364055
- Fgfr2 (fibroblast growth factor receptor 2): (TS24, RNA in situ) PMID:1315677; (TS22, RNA in situ) PMID:35364055
- Flt1 (FMS-like tyrosine kinase 1): (TS22, RNA in situ) PMID:35364055
- Fxyd5 (FXYD domain-containing ion transport regulator 5): (TS22, RNA in situ) PMID:35364055
- Fzd10 (frizzled class receptor 10): (TS22, RNA in situ) PMID:35364055
- Fzd2 (frizzled class receptor 2): (TS22, RNA in situ) PMID:35364055
- Gadd45a (growth arrest and DNA-damage-inducible 45 alpha): (TS25, RT-PCR) PMID:22242143
- Gnb4 (guanine nucleotide binding protein (G protein), beta 4): (TS22, RNA in situ) PMID:35364055
- Grina (glutamate receptor, ionotropic, N-methyl D-aspartate-associated protein 1 (glutamate binding)): (TS22, RNA in situ) PMID:35364055
- H19 (H19, imprinted maternally expressed transcript): (TS22, RNA in situ) PMID:31678627
- Hacd4 (3-hydroxyacyl-CoA dehydratase 4): (TS22, RNA in situ) PMID:35364055
- Hmgcr (3-hydroxy-3-methylglutaryl-Coenzyme A reductase): (TS22, RNA in situ) PMID:35364055
- Hmgn2 (high mobility group nucleosomal binding domain 2): (TS25, RNA in situ) PMID:9727833
- Htra1 (HtrA serine peptidase 1): (TS22, RNA in situ) PMID:35364055
- Id1 (inhibitor of DNA binding 1, HLH protein): (TS22, RNA in situ) PMID:35364055
- Ifitm2 (interferon induced transmembrane protein 2): (TS22, RNA in situ) PMID:35364055
- Iigp1 (interferon inducible GTPase 1): (TS22, RNA in situ) PMID:35364055
- Il11ra1 (interleukin 11 receptor subunit alpha 1): (TS22, RNA in situ) PMID:35364055
- Jam2 (junction adhesion molecule 2): (TS22, RNA in situ) PMID:35364055
- Kcnj15 (potassium inwardly-rectifying channel, subfamily J, member 15): (TS22, RNA in situ) PMID:35364055
- Klf2 (Kruppel-like transcription factor 2 (lung)): (TS22, RNA in situ) PMID:35364055
- Lamp2 (lysosomal-associated membrane protein 2): (TS22, RNA in situ) PMID:35364055
- Laptm4a (lysosomal-associated protein transmembrane 4A): (TS22, RNA in situ) PMID:35364055
- Lef1 (lymphoid enhancer binding factor 1): (TS22, RNA in situ) PMID:35364055
- Leprot (leptin receptor overlapping transcript): (TS22, RNA in situ) PMID:35364055
- Limch1 (LIM and calponin homology domains 1): (TS22, RNA in situ) PMID:35364055
- Lmo2 (LIM domain only 2): (TS22, RNA in situ) PMID:35364055
- Lrig1 (leucine-rich repeats and immunoglobulin-like domains 1): (TS22, RNA in situ) PMID:35364055
- Lrp5 (low density lipoprotein receptor-related protein 5): (TS22, RNA in situ) PMID:35364055
- Mfap4 (microfibrillar-associated protein 4): (TS22, RNA in situ) PMID:35364055
- Mgp (matrix Gla protein): (TS22, RNA in situ) PMID:35364055
- Mmp14 (matrix metallopeptidase 14 (membrane-inserted)): (TS22, RNA in situ) PMID:35364055
- Msn (moesin): (TS22, RNA in situ) PMID:35364055
- Msx1 (msh homeobox 1): (TS24, RNA in situ) PMID:1353971; (TS22, RNA in situ) PMID:1353971
- Msx2 (msh homeobox 2): (TS21, RNA in situ) PMID:11512673
- Mxra8 (matrix-remodelling associated 8): (TS22, RNA in situ) PMID:35364055
- Ncald (neurocalcin delta): (TS22, RNA in situ) PMID:35364055
- Nfatc4 (nuclear factor of activated T cells, cytoplasmic, calcineurin dependent 4): (TS22, RNA in situ) PMID:35364055
- Nfib (nuclear factor I/B): (TS22, RNA in situ) PMID:35364055
- Ngef (neuronal guanine nucleotide exchange factor): (TS22, RNA in situ) PMID:35364055
- Nherf2 (NHERF family PDZ scaffold protein 2): (TS22, RNA in situ) PMID:35364055
- Nos3 (nitric oxide synthase 3, endothelial cell): (TS22, RNA in situ) PMID:35364055
- Nras (Nras proto-oncogene, GTPase): (TS25, RT-PCR) PMID:22242143
- Ntrk3 (neurotrophic tyrosine kinase, receptor, type 3): (TS22, RNA in situ) PMID:35364055
- Nucb1 (nucleobindin 1): (TS22, RNA in situ) PMID:35364055
- Pa2g4 (proliferation-associated 2G4): (TS25, RT-PCR) PMID:22242143
- Palmd (palmdelphin): (TS22, RNA in situ) PMID:35364055
- Pde7b (phosphodiesterase 7B): (TS22, RNA in situ) PMID:35364055
- Pdgfra (platelet derived growth factor receptor, alpha polypeptide): (TS22, RNA in situ) PMID:35364055
- Pecam1 (platelet/endothelial cell adhesion molecule 1): (TS22, immunohistochemistry) PMID:21181942
- Pkn3 (protein kinase N3): (TS22, RNA in situ) PMID:35364055
- Plpp3 (phospholipid phosphatase 3): (TS21, knock-in reporter) PMID:19123136; (TS22, RNA in situ) PMID:35364055
- Postn (periostin, osteoblast specific factor): (TS22, RNA in situ) PMID:35364055
- Prrx1 (paired related homeobox 1): (TS22, RNA in situ) PMID:35364055
- Ptprb (protein tyrosine phosphatase receptor type B): (TS22, RNA in situ) PMID:35364055
- Rab39b (RAB39B, member RAS oncogene family): (TS25, RT-PCR) PMID:22242143
- Rarb (retinoic acid receptor, beta): (TS22, RNA in situ) PMID:35364055
- Rarg (retinoic acid receptor, gamma): (TS24, RNA in situ) PMID:1353971; (TS22, RNA in situ) PMID:1353971
- Rhoj (ras homolog family member J): (TS22, RNA in situ) PMID:35364055
- Sema3c (sema domain, immunoglobulin domain (Ig), short basic domain, secreted, (semaphorin) 3C): (TS25, RT-PCR) PMID:22242143
- Serpinb9b (serine (or cysteine) peptidase inhibitor, clade B, member 9b): (TS25, RT-PCR) PMID:22242143
- Serpinf1 (serine (or cysteine) peptidase inhibitor, clade F, member 1): (TS22, RNA in situ) PMID:35364055
- Sgk3 (serum/glucocorticoid regulated kinase 3): (TS22, RNA in situ) PMID:35364055
- Shroom1 (shroom family member 1): (TS22, RNA in situ) PMID:35364055
- Smim48 (small integral membrane protein 48): (TS22, RNA in situ) PMID:35364055
- Snai2 (snail family zinc finger 2): (TS24, immunohistochemistry) PMID:37702066; (TS21, immunohistochemistry) PMID:37702066; 2 more
- Sox4 (SRY (sex determining region Y)-box 4): (TS22, RNA in situ) PMID:35364055
- Sox9 (SRY (sex determining region Y)-box 9): (TS22, RNA in situ) PMID:35364055
- Tbx20 (T-box 20): (TS22, RNA in situ) PMID:35364055
- Tgfb1 (transforming growth factor, beta 1): (TS23, immunohistochemistry) PMID:3320058
- Tgfb2 (transforming growth factor, beta 2): (TS22, RNA in situ) PMID:35364055; (TS22, immunohistochemistry) PMID:21181942
- Tgfb3 (transforming growth factor, beta 3): (TS22, RNA in situ) PMID:35364055; (TS22, immunohistochemistry) PMID:21181942
- Thbd (thrombomodulin): (TS26, immunohistochemistry) PMID:28306049
- Thbs1 (thrombospondin 1): (TS22, RNA in situ) PMID:35364055
- Thbs2 (thrombospondin 2): (TS22, RNA in situ) PMID:35364055
- Tmod3 (tropomodulin 3): (TS22, RNA in situ) PMID:35364055
- Tmsb10 (thymosin beta 10): (TS22, RNA in situ) PMID:35364055
- Tnr (tenascin R): (TS28, immunohistochemistry) PMID:1696875
- Trib3 (tribbles pseudokinase 3): (TS25, RT-PCR) PMID:22242143
- Tril (TLR4 interactor with leucine-rich repeats): (TS22, RNA in situ) PMID:35364055
- Tshz2 (teashirt zinc finger family member 2): (TS22, RNA in situ) PMID:35364055
- Tubb3 (tubulin, beta 3 class III): (TS25, RT-PCR) PMID:22242143
- Twist1 (twist basic helix-loop-helix transcription factor 1): (TS22, RNA in situ) PMID:35364055
- Vcam1 (vascular cell adhesion molecule 1): (TS21, immunohistochemistry) PMID:7526952
- Vcan (versican): (TS21, immunohistochemistry) PMID:9734475; (TS27, RNA in situ) PMID:9734475
- Wnt4 (WNT family member 4): (TS22, RNA in situ) PMID:35364055
- Wnt9b (WNT family member 9B): (TS22, RNA in situ) PMID:35364055
- Wwtr1 (WW domain containing transcription regulator 1): (TS22, RNA in situ) PMID:35364055
- Zfp260 (zinc finger protein 260): (TS25, immunohistochemistry) PMID:16166646

Further genes annotated to more specific terms (58):
- Pdlim7 (PDZ and LIM domain 7)
- Adarb1 (adenosine deaminase, RNA-specific, B1)
- Smad3 (SMAD family member 3)
- Pitx2 (paired-like homeodomain transcription factor 2)
- Wnt3a (WNT family member 3A)
- Pitpnb (phosphatidylinositol transfer protein, beta)
- Eng (endoglin)
- Mmp9 (matrix metallopeptidase 9)
- Wnt7b (WNT family member 7B)
- Gata6 (GATA binding protein 6)
- Itga6 (integrin alpha 6)
- Mmp2 (matrix metallopeptidase 2)
- Crip2 (cysteine rich protein 2)
- Acta2 (actin alpha 2, smooth muscle, aorta)
- Hspg2 (perlecan (heparan sulfate proteoglycan 2))
- Frzb (frizzled-related protein)
- Gli3 (GLI-Kruppel family member GLI3)
- Col4a3 (collagen, type IV, alpha 3)
- Cyp3a11 (cytochrome P450, family 3, subfamily a, polypeptide 11)
- Snai1 (snail family zinc finger 1)
- Itgb1 (integrin beta 1 (fibronectin receptor beta))
- Cnmd (chondromodulin)
- Tacc1 (transforming, acidic coiled-coil containing protein 1)
- Fmod (fibromodulin)
- Col11a1 (collagen, type XI, alpha 1)
- Foxc1 (forkhead box C1)
- Thsd4 (thrombospondin, type I, domain containing 4)
- Zyx (zyxin)
- Slc22a6 (solute carrier family 22 (organic anion transporter), member 6)
- Cd34 (CD34 antigen)
- Nfatc1 (nuclear factor of activated T cells, cytoplasmic, calcineurin dependent 1)
- Col14a1 (collagen, type XIV, alpha 1)
- Flna (filamin, alpha)
- Adamts19 (ADAM metallopeptidase with thrombospondin type 1 motif 19)
- Mef2c (myocyte enhancer factor 2C)
- Tgfbi (transforming growth factor, beta induced)
- Casp3 (caspase 3)
- Dcn (decorin)
- Lrrcc1 (leucine rich repeat and coiled-coil domain containing 1)
- Mmp13 (matrix metallopeptidase 13)
- Fam89b (family with sequence similarity 89, member B)
- Smo (smoothened, frizzled class receptor)
- Kcne1 (potassium voltage-gated channel, Isk-related subfamily, member 1)
- Glis1 (GLIS family zinc finger 1)
- Tns1 (tensin 1)
- Ugdh (UDP-glucose dehydrogenase)
- Smad2 (SMAD family member 2)
- Adamts5 (ADAM metallopeptidase with thrombospondin type 1 motif 5)
- Bgn (biglycan)
- Hapln1 (hyaluronan and proteoglycan link protein 1)
- Notch1 (notch 1)
- Col12a1 (collagen, type XII, alpha 1)
- Col4a1 (collagen, type IV, alpha 1)
- Cxcr4 (C-X-C motif chemokine receptor 4)
- Dhh (desert hedgehog)
- Lum (lumican)
- Col3a1 (collagen, type III, alpha 1)
- Tcf21 (transcription factor 21)
